Organism: Homo sapiens
Source: Harmonizome dataset COSMIC Cell Line Gene CNV Profiles
Set type: cell line
Association: gene-cell line associations by copy number variation of gene across cell lines
Measurement: copy number variation by microarray

High copy number (97):
- COL22A1 (collagen type XXII alpha 1 chain)
- MIR30D (microRNA 30d)
- MIR30B (microRNA 30b)
- FAM135B (family with sequence similarity 135 member B)
- UTP23 (UTP23 small subunit processome component)
- RAD21 (RAD21 cohesin complex component)
- ZFAT-AS1 (ZFAT antisense RNA 1)
- RAD21-AS1 (RAD21 antisense RNA 1)
- KHDRBS3 (KH RNA binding domain containing, signal transduction associated 3)
- ST3GAL1 (ST3 beta-galactoside alpha-2,3-sialyltransferase 1)
- MIR3610 (microRNA 3610)
- LOC286094
- ZFAT (zinc finger and AT-hook domain containing)
- AARD (alanine and arginine rich domain containing protein)
- EIF3H (eukaryotic translation initiation factor 3 subunit H)
- HHLA1 (HHLA1 neighbor of OC90)
- MED30 (mediator complex subunit 30)
- SLC30A8 (solute carrier family 30 member 8)
- OC90 (otoconin 90)
- COLEC10 (collectin subfamily member 10)
- MAL2 (mal, T cell differentiation protein 2)
- EFR3A (EFR3 homolog A)
- TNFRSF11B (TNF receptor superfamily member 11b)
- DSCC1 (DNA replication and sister chromatid cohesion 1)
- SAMD12-AS1 (SAMD12 antisense RNA 1)
- CCN3 (cellular communication network factor 3)
- ENPP2 (ectonucleotide pyrophosphatase/phosphodiesterase 2)
- TAF2 (TATA-box binding protein associated factor 2)
- EXT1 (exostosin glycosyltransferase 1)
- ASAP1-IT1 (ASAP1 intronic transcript 1)
- MIR5194 (microRNA 5194)
- ASAP1 (ArfGAP with SH3 domain, ankyrin repeat and PH domain 1)
- CYRIB (CYFIP related Rac1 interactor B)
- ADCY8 (adenylate cyclase 8)
- SAMD12 (sterile alpha motif domain containing 12)
- SACK1A-AS1 (SACK1A antisense RNA 1)
- GSDMC (gasdermin C)
- DERL1 (derlin 1)
- SACK1A (scaffolding CK1 anchoring protein A)
- ZHX2 (zinc fingers and homeoboxes 2)
- DEPTOR (DEP domain containing MTOR interacting protein)
- MIR4663 (microRNA 4663)
- C8orf76 (chromosome 8 open reading frame 76)
- KLHL38 (kelch like family member 38)
- RNF139 (ring finger protein 139)
- HAS2 (hyaluronan synthase 2)
- ATAD2 (ATPase family AAA domain containing 2)
- NTAQ1 (N-terminal glutamine amidase 1)
- FBXO32 (F-box protein 32)
- SNTB1 (syntrophin beta 1)
- ZHX1 (zinc fingers and homeoboxes 1)
- HAS2-AS1 (HAS2 antisense RNA 1)
- TYW2 (tRNA wybutosine-synthesizing protein 2)
- MTBP (MDM2 binding protein)
- MTSS1 (MTSS I-BAR domain containing 1)
- TATDN1 (TatD DNase domain containing 1)
- ANXA13 (annexin A13)
- TMEM65 (transmembrane protein 65)
- NDUFB9 (NADH:ubiquinone oxidoreductase subunit B9)
- FER1L6-AS1 (FER1L6 antisense RNA 1)
- MRPL13 (mitochondrial ribosomal protein L13)
- FAM91A1 (family with sequence similarity 91 member A1)
- COL14A1 (collagen type XIV alpha 1 chain)
- ZNF572 (zinc finger protein 572)
- SNORA31 (small nucleolar RNA, H/ACA box 31)
- WASHC5 (WASH complex subunit 5)
- SQLE (squalene epoxidase)
- FER1L6 (fer-1 like family member 6)
- NSMCE2 (NSE2 SUMO ligase component of SMC5/6 complex)
- TRIB1 (tribbles pseudokinase 1)
- LINC00861 (long independently transcribed non-coding RNA 861)
- SNORA25 (small nucleolar RNA, H/ACA box 25)
- LRATD2 (LRAT domain containing 2)
- PCAT1 (prostate cancer associated transcript 1)
- NSFP1 (N-ethylmaleimide-sensitive factor pseudogene 1)
- LRRC37A (leucine rich repeat containing 37A)
- LRRC37A2 (leucine rich repeat containing 37 member A2)
- NSF (N-ethylmaleimide sensitive factor, vesicle fusing ATPase)
- ARL17A (ARF like GTPase 17A)
- MIR1206 (microRNA 1206)
- MIR1205 (microRNA 1205)
- MIR1208 (microRNA 1208)
- MIR1207 (microRNA 1207)
- LINC02912 (long independently transcribed non-coding RNA 2912)
- CCAT1 (colon cancer associated transcript 1)
- NDRG1 (N-myc downstream regulated 1)
- POU5F1B (POU class 5 homeobox 1B)
- SLA (Src like adaptor)
- CCN4 (cellular communication network factor 4)
- HPYR1 (Helicobacter pylori responsive 1)
- DNAAF11 (dynein axonemal assembly factor 11)
- PHF20L1 (PHD finger protein 20 like 1)
- TMEM71 (transmembrane protein 71)
- TG (thyroglobulin)
- KCNQ3 (potassium voltage-gated channel subfamily Q member 3)
- MIR1204 (microRNA 1204)
- PVT1 (Pvt1 oncogene)

Low copy number (9):
- SPANXA2 (SPANX family member A2)
- SPANXC (SPANX family member C)
- UBE3C (ubiquitin protein ligase E3C)
- CDKAL1 (CDKAL1 threonylcarbamoyladenosine tRNA methylthiotransferase)
- SIGLEC5 (sialic acid binding Ig like lectin 5)
- USP17L2 (ubiquitin specific peptidase 17 like family member 2)
- USP17L7 (ubiquitin specific peptidase 17 like family member 7)
- KDM6A (lysine demethylase 6A)
- SIGLEC14 (sialic acid binding Ig like lectin 14)

Set: SKM-1
